# Anaplastic oligoastrocytoma

Organism: Homo sapiens
Source: Enrichr library Rare Diseases AutoRIF ARCHS4 Predictions
Set type: genes associated with a disease
Resource: https://amp.pharm.mssm.edu/geneshot/

Genes (200):
ABL1 ACAP3 ACIN1 AFF4 AKT1 ALDH4A1 ANKRD52 AP2B1 AP3D1 APH1A APP ARHGAP21 ARHGAP35 ARHGEF10L ARHGEF11 ATN1 ATRN ATXN2L B4GALT5 BAG6 BCAR1 BLTP2 C1QL1 CADM4 CANX
CAPRIN1 CARM1 CCAR2 CD276 CD81 CDC42BPB CDC42EP4 CENPB CHD4 CKAP5 CLIP2 CLPTM1 CLTC CNOT1 CNOT12 CTNNA1 CTNNB1 CTNND1 CUEDC1 CYFIP1 DAG1 DDB1 DDR1 DENND5A DOCK1
DOT1L DVL3 DYNC1H1 EIF4G1 EPB41L2 ERF EXOC7 FADS2 FAM168A FAM168B FAM20C FBXL19 FMNL2 FSCN1 FUBP3 GALNT2 GANAB GCN1 GLUD1 GNA12 GNB1 GPC1 GPR107 GRINA GTF2I
GTF2IP4 GTF3C1 HCFC1 HDLBP HIRA HNRNPL HNRNPU HNRNPUL1 HS6ST1 HTT HUWE1 ILF3 INCENP INPPL1 INTS1 IPO7 KDM5C KHSRP LAMB2 LAMP1 LARP1 LLGL1 LMNB1 LMNB2 LRIG1
LRP1 LRP4 LSS MAP4 MAP4K4 MEGF8 MLEC MLLT1 MPRIP MTCL2 MTSS2 NACC1 NACC2 NCOR2 NDST1 NFE2L1 NLGN2 NOMO1 NOP9 NUCB1 NUMA1 PANK3 PCDHGC3 PFKFB3 PHRF1
PLCG1 PLEKHM2 PLXNA1 PLXNB1 PLXNB2 PLXNB3 PRPF8 PRRC2A PRRC2B PTBP1 PTMS PTPN11 PTPN23 PTPRS PXDC1 QKI RAD23B RAI1 RP11-958N24.1 RPTOR SBF1 SCAF1 SCARA3 SCARB2 SCRIB
SDF4 SEC16A SEC61A1 SELENON SEPTIN2 SEPTIN9 SH3BP4 SH3PXD2B SKI SLC12A4 SLC39A7 SLC4A2 SMARCD1 SMG5 SNRNP200 SORT1 SOX8 SPAG9 SPTAN1 SPTBN1 SREBF2 STRN4 SUPT6H TAOK2 TBC1D16
TBC1D9B TIMP2 TJP2 TMEM63B TNPO2 TNS3 TRIM28 TRIO TRIP12 TRRAP TTYH3 U2AF2 UBA1 UBR4 UPF1 USP22 USP5 VAV2 VIM YKT6 ZBTB12 ZC3H7B ZDHHC5 ZMIZ1 ZNF664
